Further reprogrammed cells in stage ii and iii, Embros
Mus musculus, singleCellBase

Papers: Single-Cell RNA-Seq Reveals Dynamic Early Embryonic-like Programs during Chemical Reprogramming
Tissue: Embros

Markers, PMID 29937202 (2):
Tcstv1a, Zscan4
